Nasopharyngeal carcinoma
Homo sapiens, Orphanet rare diseases and associated genes

Nasopharyngeal carcinoma (NPC) is a tumor arising from the epithelial cells that cover the surface and line the nasopharynx.

Identifier: ORPHA:150
Parent terms: is a Rare respiratory tumor; is a Rare otorhinolaryngologic tumor; is a Epstein-Barr Virus-associated carcinoma; is a Pediatric respiratory cancer; is a Epstein-Barr Virus-related cancer; is a Pediatric head and neck cancer

Associated genes (1):
- NFKBIA (NFKB inhibitor alpha): disease-causing somatic mutation(s), PMID:27647909
